# 3,5-DIPHENYLISOXAZOLE

Organism: Homo sapiens
Source: DGIdb

Targets (4):
- NPC1 (NPC intracellular cholesterol transporter 1): DTC
- PLK1 (polo like kinase 1): DTC
- RAB9A (RAB9A, member RAS oncogene family): DTC
- ATAD5 (ATPase family AAA domain containing 5): DTC
